Compound: PD179285
Species: Homo sapiens
Database: Probes & Drugs

Targets (4):
- DRD1 (dopamine receptor D1): cellular pActivity 7.92
- DRD2 (dopamine receptor D2): cellular pActivity 7.26
- HTR1A (5-hydroxytryptamine receptor 1A): cellular pActivity 7.92
- HTR2A (5-hydroxytryptamine receptor 2A): cellular pActivity 7.25
